ZNF512 (zinc finger protein 512)
Homo sapiens, ChEA3 tissue library, muscle

Content: genes co-expressed with the factor in samples of this tissue

Co-expressed genes (300):
SCAMP1, SMURF2P1, STRIP1, NR2E3, CTD-2666L21.1, RNF2P1, YTHDF3, CSPG4P5, RP11-145E5.5, RP11-403I13.4, TCL1B, MIPEPP3, DEFB109B, HCG22, RP11-848G14.2, RPSAP41, OOSP1, ZBTB45P1, RP5-937E21.8, RP11-77K12.5, RNASE2, AC025263.3, CPLX3, REG3A, CEACAM20,
GS1-600G8.4, LMAN1L, TRIM26BP, AC092835.2, PPP1R2P1, TMEM247, RP11-343C2.9, RNF186, GLUD1P6, GIMD1, FAM25BP, RP11-343C2.7, CTD-2313N18.7, SIGLEC22P, AC004381.8, OR7E101P, ENPP7P3, NME2P1, CYP4F2, CTD-2285G11.1, DEFB109D, C11orf97, RP11-697N18.3, RP11-1223D19.2, UOX,
RP11-55J15.2, CTD-2547E10.6, XX-FW81066F1.2, RP4-614O4.11, IGHE, PDZK1P1, RP11-1223D19.1, ULK4P2, SAA2-SAA4, RP11-433C9.3, C3orf85, WHR1B, PSPC1P1, RP11-586K12.13, RP3-465N24.5, OR5H5P, MRPL35P3, TMEM139, ATE1OSP, CYP4A26P, CLEC20A, RP11-322N21.2, RP11-508N22.9, FAM25A, AC090958.5,
IMPA1P1, PFN1P3, ANTXRLP1, AC007389.1, RP11-403P17.5, TDH, MS4A15, HSD3B1, RP11-23J9.7, RAB40AL, GS1-259H13.13, CHST4, HNRNPCP2, IFITM4P, AC144568.4, TMED6, TEX21P, AC005779.2, KRTAP5-2, PRSS2, RP11-15B24.3, RP11-844P9.2, ANKRD62P1, XXBAC-BPG32J3.20, RP11-73B2.6,
DEFB131A, AC003958.1, KRT41P, LA16C-306E5.2, RP11-392E22.5, RP11-382B18.5, RP11-763B22.3, ACMSD, RNASE7, FAM187B2P, RP11-262H14.11, PFN1P4, RNY4P13, DUXAP8, SFTA2, PPP1R2P6, CSPG4P3Y, PRSS51, RP11-402G3.5, RP11-551L14.8, CSPG4P4Y, RP11-475I24.9, ATXN3L, TRGV3, KLRA1P,
PGBD4P3, GJB4, AL365273.1, CTC-479C5.6, RP11-369J21.13, RP11-83J16.3, GLUD2, RP11-106M3.2, HSFY2, RNASE3, MUC22, RP11-141C7.5, ESRRAP2, ZNF322, RP11-453E17.3, ENPP7P4, PARP4P3, PPP1R2P2, UBE2Q2P16, RP11-192N10.2, SPTLC1P1, RP11-553K23.2, RP11-131M6.1, GRAMD4P2, CYP4F25P,
RP11-69H7.2, ANTXRL, AC009120.3, RP11-403I13.9, RP11-303G3.6, UBE2Q2P6, MGAM2, CCDC196, RP11-1221G12.2, AC018804.6, ZNF550, C3orf86P, AC000095.12, GOLGA8M, SNX18P2, RP11-322E11.6, CTC-459F4.6, RP11-104G3.2, AGAP13P, RP11-81A22.5, CALHM6, NOL12, RP11-294C11.9, RP11-248C1.3, RP11-495P10.10,
RP11-166N6.3, ZNF137P, RPS21P4, RP11-96L14.7, SNX18P26, RP11-529I21.2, PKD1L3, OR4A40P, OR4N2, AC090774.2, PDE4DIPP4, RIOX1, RP11-346J10.2, ALPP, SULT1A3, SIGLEC6, RP11-84A14.6, HLA-DRB6, RP11-182J1.14, NBPF5P, REP15, CYP2G1P, TPTE2P3, LMO7DN, RP11-213G2.1,
CELF6, AC243587.1, HMGN2P5, RP11-885B4.2, MT1X, SMIM2, AC010547.9, RP11-204M4.2, RP11-274B21.13, DCP1A, RP11-407P15.1, BEND3P1, RP11-741G21.1, DEFB109A, PIK3R6, RP13-644M16.4, RP11-119F19.4, FAM74A3, CSNK2A3, RP11-335G20.7, RP11-505K9.4, RP11-402G3.3, AGAP7P, VPS11, NUPR2,
ABCB1, SRD5A2, FCGR1A, FKBP4, CHRM1, NPM1P23, H3P4, RP11-440I14.4, CD99P1, RP11-119D9.4, OR6E1P, E2F4, ACSM4, PGA5, SEPTIN14P19, AC016582.2, UGT2B7, OR5BT1P, AGAP10P, AC108938.5, RP11-50E11.2, RP11-474N8.9, CDIPTOSP, ALDH3B2, C20orf204,
RP11-10K17.3, IDSP1, LILRA3, ZFP90, HMGN2P27, RP11-157L3.6, TRGV4, UBXN8, MOXD2P, OR5BK1P, RP11-795F19.5, SPDYE18, TP53TG3D, CLDN34, SULT1A2, DPPA2P4, RP11-23J9.6, TUBA3D, PGA4, ALPI, RP11-672F9.1, HLA-J, CASP8AP2, RP11-113K21.3, RHOXF1P1,
BP-2171C21.2, EXO5, CTC-295J13.3, RP11-206L10.8, TMEM238L, KRT18P12, PPP1R2, RP11-727A23.1, RP11-478C6.2, CCL27, FAM91A3P, NKX6-2, RP11-211N8.3, SPINK7, RP11-27I1.4, RP11-15H20.8, TMEM61, EEF1DP2, RP11-536P16.4, GPR79P, RP11-294C11.11, SRP54-AS1, GLUD1P3, SERHL2, KIZ
